female meiosis chromosome segregation
Gallus gallus, Gene Ontology annotations

The cell cycle process in which genetic material, in the form of chromosomes, is organized and then physically separated and apportioned to two or more sets during the meiotic cell cycle in a female.

Identifier: GO:0016321
Parent terms: is a meiotic chromosome segregation; part of female meiotic nuclear division
Aspect: biological process
Evidence codes: IBA biological aspect of ancestor

Genes annotated directly (1):
- MEIKIN (meiotic kinetochore factor): involved in, IBA
